# CTCF G1E-ER4 mm9

Organism: Mus musculus
Source: Enrichr library ENCODE TF ChIP-seq 2015
Set type: target genes near binding peaks of a transcription factor in ChIP experiments
Resource: http://genome.ucsc.edu/ENCODE/downloads.html

Genes (2540):
0610039K10Rik, 0610040F04Rik, 1110004F10Rik, 1110038B12Rik, 1110059G10Rik, 1110065P20Rik, 1500015A07Rik, 1600029I14Rik, 1700001G17Rik, 1700003G18Rik, 1700003M07Rik, 1700007F19Rik, 1700016L04Rik, 1700017G19Rik, 1700020M21Rik, 1700022H16Rik, 1700025N23Rik, 1700028E10Rik, 1700028I16Rik, 1700030A11Rik, 1700030J22Rik, 1700034H15Rik, 1700037C18Rik, 1700047G03Rik, 1700069L16Rik,
1700072B07Rik, 1700084E18Rik, 1700110K17Rik, 1810034E14Rik, 1810062G17Rik, 2010204K13Rik, 2210417A02Rik, 2310001K24Rik, 2310015A10Rik, 2310069B03Rik, 2410004B18Rik, 2410124H12Rik, 2610005L07Rik, 2810403D21Rik, 2900060B14Rik, 3110040N11Rik, 3110070M22Rik, 3200001D21Rik, 4632415L05Rik, 4833412C05Rik, 4833439L19Rik, 4930405A21Rik, 4930465K10Rik, 4930473A02Rik, 4930478P22Rik,
4930481A15Rik, 4930503O07Rik, 4930524O08Rik, 4930579G18Rik, 4931440P22Rik, 4933405D12Rik, 4933412E12Rik, 4933427E11Rik, 5031425E22Rik, 5031434O11Rik, 5430402O13Rik, 5430405H02Rik, 5730420D15Rik, 6430548M08Rik, 6530411M01Rik, 9030404E10Rik, 9330133O14Rik, 9330175M20Rik, 9430083A17Rik, 9530052E02Rik, 9530082P21Rik, 9830166K06Rik, A230108P19Rik, A630001G21Rik, A730008H23Rik,
A730043L09Rik, A930015D03Rik, AA387883, AA388235, Aaas, Aadat, Aamdc, Aars2, Abca2, Abca3, Abcb8, Abcc10, Abcc5, Abcd4, Abhd1, Abhd11os, Abhd14a, Abhd14b, Abhd17b, Abhd18, Abhd5, Ablim3, Abr, Abtb1, Acadvl,
Acap3, Accs, Acot11, Acot9, Acss2, Actr1b, Actr5, Adam17, Adamtsl5, Adar, Adck2, Adck5, Adcy7, Adhfe1, Adk, Adnp, Ado, Adpgk, Adprhl1, Adprs, Adra2a, Adra2b, Adrm1, Adsl, Agfg1,
Ago1, Ago2, Ahcyl1, Ahsa1, AI413582, AI480653, AI506816, Aip, Aire, AK010878, Ak3, Akap17b, Aldh16a1, Aldh7a1, Aldoart2, Alg5, Alkbh2, Alkbh4, Alkbh7, Alms1, Alox12e, Alpk1, Alyref2, Amacr, Amfr,
Amigo3, Ammecr1l, Amz2, Anapc2, Angel1, Ank, Ankle1, Ankrd13d, Ankrd17, Ankrd2, Ankrd39, Ankrd42, Ankrd46, Ankrd52, Ankrd6, Anks1, Ano10, Anp32b, Antxr1, Anxa5, Aox3, Ap1ar, Ap1b1, Ap1m1, Ap2b1,
Ap3m1, Ap3s1, Ap4e1, Ap5b1, Ap5s1, Apba1, Apc, Apex2, Api5, Apmap, Apol7a, Apoo, Apoo-ps, Appl1, Aqp8, Aqr, Arf5, Arhgap39, Arhgdia, Arhgef39, Arid2, Arid3a, Ark2n, Arl2, Arl3,
Arl4a, Arl5b, Arl8b, Arln, Armc5, Arpc3, Arpc5, Arrb1, Arrb2, Arrdc1, Asap3, Asb1, Asb4, Asb6, Asb7, Asf1a, Asf1b, Asic5, Asl, Asns, Asnsd1, Asph, Atad2b, Atg101, Atg16l1,
Atg16l2, Atl1, Atmin, Atox1, Atp11b, Atp1a1, Atp5f1c, Atp5f1d, Atp5mc2, Atp5me, Atp5mj, Atp6v0d1, Atp6v1d, Atp6v1g2, Atp7a, Atp8a1, Atp8b3, Atp8b5, Rad54l, Atxn1l, Atxn2l, Atxn3, Atxn7l1, Atxn7l2, Aup1,
Aurkaip1, AV051173, Avl9, AW146154, AW495222, AW554918, Axin1, Azi2, B230208H11Rik, B230217C12Rik, B230217O12Rik, B3galt6, B3glct, B3GNT1, B3gnt2, B3gnt7, B4galnt1, B9d1, Bacc1, Bag1, Bag5, Bahd1, Bak1, Bambi, Banf1,
Baz2a, Bbc3, Bbs10, Bbs2, BC003331, BC004004, BC005537, BC018507, BC020402, BC022687, BC024582, BC030867, BC037704, BC053749, BC065397, BC090627, Bcap31, Bcdin3d, Bcl2l1, Bcl2l11, Bcl2l13, Bcl7a, Bcl7c, Bclaf3, Bdh2,
Becn1, Bend3, Bicdl2, Bivm, Bltp2, Blvrb, Bmp2k, Bms1, Bnip2, Bod1l, Bola1, Bola2, Bola3, Bpi, Bptf, Brd7, Brd9, Brk1, Brpf3, Brwd3, Bsg, Btbd6, Btc, Btg1, Btn1a1,
Bud13, Bysl, C030006K11Rik, C1qa, C1qbp, C1ra, C1rb, C1rl, C230035I16Rik, C2cd3, C2cd4b, C330013E15Rik, C330018D20Rik, C330022C24Rik, C87436, C8g, C920006O11Rik, Ca13, Ca2, Cab39, Cabyr, Cacnb3, Cacybp, Cad, Calm2,
Calm3, Calr, Camk1d, Camk2g, Camta2, Capn1, Capn5, Carm1, Casc3, Caskin2, Casp2, Catip, Cbl, Cblc, Ccbe1, Ccdc102a, Ccdc107, Ccdc110, Ccdc117, Ccdc124, Ccdc126, Ccdc138, Ccdc142, Ccdc177, Ccdc179,
Ccdc18, Ccdc191, Ccdc59, Ccdc6, Ccdc71l, Ccdc83, Ccdc88a, Ccdc88c, Ccna2, Ccnb1, Ccnc, Ccny, Cct7, Cd2bp2, Cd300lg, Cd47, Cd55, Cdan1, Cdc123, Cdc25a, Cdc34, Cdc42bpg, Cdc73, Cdh24, Cdipt,
Cdk17, Cdk18, Cdk19, Cdk20, Cdk3, Cdk5r1, Cdk5rap3, Cdk6, Cdkl2, Cdkl5, Cds2, Cebpb, Celf1, Celf5, Cemip2, Cenatac, Cenpb, Cenpl, Cenps, Cep104, Cep120, Cep152, Cep162, Cep164, Cep76,
Cep85, Cercam, Cers2, Cfap184, Cfap276, Cfap46, Cfap68, Cfap96, Cgrrf1, Chd1l, Chd9, Chek2, Chkb, Chmp1a, Chmp1b2, Chp1, Chsy1, Ciao3, Cideb, Cilk1, Cimip5, Cited2, Ciz1, Cklf, Clcn3,
Clcn4, Cldn1, Clec4d, Clhc1, Clic1, Clic4, Cln5, Clpb, Clptm1, Cltc, Clu, Clybl, CML3, Cmtm6, Cnbd2, Cnep1r1, Cnih1, Cnmd, Cnnm2, Cnnm3, Cnnm4, Cnot10, Cnppd1, Cntrl, Coa8,
Coasy, Cog2, Cog3, Cog5, Cog8, Coil, Col6a2, Colgalt1, Commd1, Comt, Comtd1, Copg1, Coprs, Cops5, Cops7a, Copz1, Coq7, Coro1c, Coro2a, Cox14, Cox15, Cox18, Cox6a1, Coxfa4l3, Cpeb3,
Cped1, Cpox, Cpsf1, Cptp, Cr1l, Crbn, Crebbp, Crebl2, Crisp2, Crk, Crls1, Crnde, Crocc, Crtc3, Cryz, Csk, Csnk2a2, Cspp1, Cst6, Cstdc2, Ctbp1, Ctbs, Ctc1, Ctcf, Ctdsp1,
Ctso, Cuedc2, Cul4a, Cul5, Cutc, Cwf19l2, Cxcl3, Cxxc1, Cyb561a3, Cyb561d1, Cyb5r3, Cyp1a1, Cyp1b1, Cyren, D030056L22Rik, D330050G23Rik, D5Ertd605e, Dagla, Dalrd3, Dand5, Dapk2, Dars2, Dbil5, Dbnl, Dbt,
Dcaf10, Dcaf17, Dclre1a, Dcp1b, Dctn1, Dctpp1, Dcxr, Ddb1, Ddias, Ddo, Ddt, Ddx18, Ddx19a, Ddx20, Ddx24, Ddx41, Ddx46, Ddx47, Ddx51, Ddx55, Decr2, Def6, Def8, Defb21, Defb36,
Dek, Dennd10, Dennd6b, Denr, Depdc1b, Det1, Dexi, Dgat1, Dgcr6, Dgkz, Dhfr, Dhrs13, Dhrs4, Dhx16, Dhx34, Dhx37, Dhx8, Diaph1, Dip2b, Dipk1a, Dlgap5, Dll3, Dnah1, Dnai1, Dnajb9,
Dnajc11, Dnajc12, Dnajc14, Dnajc22, Dnajc7, Dnlz, Dnm1, Dnm1l, Dnpep, Dnttip2, Dop1a, Dpep3, Dpf1, Dph1, Dph3, Dph7, Dpp8, Dpy19l1, Dpy19l4, Drc2, Dstyk, Dtd1, Dtl, Dtwd2, Dtymk,
Duoxa1, Dus4l, Dusp1, Dusp12, DUSP13, Dusp23, Dusp28, Dut, Dvl1, Dvl3, Dync1li2, Dynlt5, Dyrk3, E030013I19Rik, E130018N17Rik, E230016M11Rik, E2f5, E330013P04Rik, Eapp, Ecd, Echdc1, Ect2l, Edar, Edn1, Edrf1,
Eef1akmt2, Eef1e1, Eef2k, Eef2kmt, Efcab14, Efr3a, Egr1, Ehd1, Ehd2, Eid2, Eid2b, Eif1ad, Eif2ak1, Eif2b4, Eif2s1, Eif2s2, Eif2s3x, Eif3f, Eif3g, Eif4a2, Eif5a, Eif5b, Eipr1, Elavl4, Elf2,
Elf4, Elob, Elovl1, Elovl7, Elp6, Eml3, Endov, Entpd6, Entpd7, Eogt, Ep300, Ep400, Epb41l4aos, Epha1, Ephb1, Epn2, Ercc4, Ercc5, Ercc8, Erfe, Erlin2, Ermardl1, Ermp1, Esco1, Esrra,
Ess2, Esyt1, Esyt2, Etaa1, Etohd2, Ets2, Exd1, Exo5, Exoc6, Exoc6b, Exog, Exosc4, Exosc6, Exosc8, Ext1, Ext2, Extl3, F730043M19Rik, Faap100, Faap20, Fabp5, Fadd, Fads1, Fads2, Fads3,
Faf1, Faf2, Fahd1, Fam117b, Fam131b, Fam133b, Fam149b, Fam151b, Fam161a, Fam171a2, Fam187b, Fam199x, Fam20b, Fam219a, Fam220a, Fam222a, Fam234a, Fam241b, Fam3a, Fam3c, Fam78a, Fam98a, Fam98b, Fam98c, Fance,
Far1, Fasn, Fbxl22, Fbxl6, Fbxl9, Fbxo3, Fbxo30, Fbxo33, Fbxo34, Fbxo42, Fbxo47, Fbxo6, Fbxo7, Fcho2, Fchsd2, Fdxacb1, Ferry3, Fgd6, Fgf15, Fhip2a, Fhip2b, Fhod1, Fimp1, Firre, Fitm2,
Fkbp7, Flii, Flnb, Flt3l, Flvcr1, Fmc1, Fmod, Fnta, Fntb, Fosb, Foxa3, Foxd2, Foxd2os, Foxj1, Foxs1, Fpgs, Fra10ac1, Frg1, Frmd6, Frs3, Fto, Fuca1, Fuz, Fxn, Fxr2,
Fyttd1, Fzd5, Fzd7, G3bp1, G530011O06Rik, G630025P09Rik, Gaa, Gab1, Gabpb2, Gadd45a, Gadd45gip1, Galns, Galnt10, Galnt4, Ganab, Garem1, Gas2l1, Gata3un, Gatad1, Gatb, Gbe1, Gcc1, Gch1, Gchfr, Gclc,
Gclm, Gcn1, Gdi1, Gdpd1, Gemin4, Gemin5, Get1, Gfer, Gfm1, Gga1, Ggct, Ggt7, Gigyf1, Gigyf2, Gin1, Gins4, Git1, Glb1, Gle1, Glipr1l1, Glipr2, Glo1, Glt6d2, Gltp, Cycs,
Gm10825, Gm10941, Gm11627, Gm12070, Gm12359, Gm13003, Gm13031, Gm13271, Gm13272, Gm13275, Gm13276, Gm13277, Gm13278, Gm13279, Gm13283, Gm13285, Gm13286, Gm13287, Gm13288, Gm13289, Gm13290, Gm13483, Gm14379, Gm15408, Gm15663,
Gm15772, Gm15910, Gm16897, Gm17762, Gm17801, Gm2011, Gm20337, Gm20604, Gm20753, Gm20754, Gm2109, Gm2762, Gm3086, Gm3336, Gm4285, Gm4890, Gm5476, Gm7457, Gm9920, Gmeb2, Gmfb, Gmfg, Gna14, Gna15, Gng10,
Gng2, Gng8, Gnl3l, Gnpda1, Gnpda2, Gnptab, Golgb1, Gon4l, Gorasp2, Gosr1, Got1l1, Got2, Gpatch3, Gpcpd1, Gpi1, Gpr108, Gpr160, Gpr39, Grcc10, Grhl1, Grhpr, Grk2, Grk4, Grk5, Grpel2,
Gstm1, Gsto2, Gtf2h2, Gtpbp4, Gtsf1l, Gys1, Gzf1, H13, H2ac10, H2ac11, H2ac12, H2ac13, H2ac15, H2ac19, H2ac21, H2ac22, H2ac23, H2ac25, H2ac4, H2ac6, H2ac7, H2ac8, H2ax, H2az2, H2bc11,
H2bc13, H2bc26, H3c11, H3c14, H3c4, H3c6, H3f3b, H4c11, H4c14, H4c6, Hacl2, Hadh, Hagh, Hapln2, Haspin, Haus4, Haus7, Haus8, Hbegf, Hbq1a, Hbq1b, Hcn3, Ppox, Hcrtr1, Hdac1,
Hdac10, Hddc3, Hdlbp, Hectd1, Hectd3, Hes6, Hexb, Hexim1, Hhex, Hibadh, Hif1a, Hif1an, Higd1a, Hint1, Hint3, Hipk3, HIST1H2AP, Hjurp, Hmcn1, Hmg20b, Hmgcs2, Hmgn5, Hnrnpdl, Hnrnph1, Hnrnpl,
Hnrnpm, Hnrnpul1, Hoga1, Homer3, Hook2, Hoxb5, Hoxc10, Hoxc5, Hoxd3os1, Hp1bp3, Hps1, Hs1bp3, Hscb, Hsd17b8, Hsd3b7, Hspa4, Hspa8, Htatip2, Htr3b, Htra2, Hyi, Hyou1, Iba57, Ibtk, Icam2,
Icam4, Idh3g, Idnk, Idua, Iffo1, Ifih1, Ifit2, Ifnz, Ift122, Ift38, Ift46, Imp3, Igsf11, Ikbkg, Ikzf1, Il6, Il9r, Ilf2, Imp4, Ing5, Inhbe, Inka1, Ino80d, Ino80dos, Inpp5e,
Inppl1, Insyn2b, Ints1, Ints10, Ints11, Ints14, Ints15, Ints4, Ints7, Ipo9, Ipp, Iqgap2, Irak1, Irak2, Irak3, Irf9, Isca1, Isg20l2, Islr2, Itga10, Itga4, Itga8, Itgb1, Itln1, Itpa,
Itpk1, Itpr2, Itprid2, Itprip, Jagn1, Jak2, Jmjd4, Jrk, Kansl1, Kat5, Katnbl1, Kazald1, Kcna7, Kcnj11, Kcnk13, Kctd11, Kctd18, Kctd6, Kctd7, Kdelr1, Kdm1a, Kdm3a, Kdm3b, Kdm7a, Khk,
Kidins220, Kif15, Kif18b, Kif1b, Kif23, Kifap3, Kifc1, Kifc2, Kifc5b, Kin, Klf13, Klf16, Klhdc9, Klhl11, Klhl15, Klhl24, Mafa, Kmt2e, Kmt5a, Kptn, Krtcap2, Kxd1, L3mbtl2, Lamc1, Lap3,
Las1l, Lats1, Leo1, Leprotl1, Letmd1, Lgi4, Lig4, Limd1, Limd2, Limk1, Limk2, Lins1, Lipt2, Lix1, Lmbrd1, Lmo1, Lmtk2, LOC100503496, Lpcat3, Sap25, Lrig2, Lrp10, Lrrc24, Lrrc3c, Lrrc41,
Lrrc42, Lrrc59, Lrrc71, Lrrc75a, Lrrc8a, Lrrc8c, Lrwd1, Lsm11, Lsm4, Lsr, Lss, Ltbp1, Ltbp2, Ly6g5b, Lyl1, Lyrm9, Lysmd1, Lyst, Lyzl6, M6pr, Mad1l1, Mad2l2, Madcam1, Man2a2, Man2b2,
Man2c1, Manea, Map2k1, Map2k2, Map2k7, Map3k20, Map3k3, Map3k6, Map4, Map4k2, Map4k5, Mapk14, Mapk1ip1, Mapk1ip1l, Mapk3, Mapk8ip3, Mapk9, Mapkapk5, Mapkbp1, Mapt, Marchf5, Marchf7, Marchf8, Marf1, Mark4,
Mars1, Mars2, Marveld3, Mast1, Mastl, Mat2a, Matcap1, Matcap2, Matr3, Mbd1, Mbd4, Mbnl3, Lpcat4, Mc1r, Mc5r, Mcm3ap, Mcm5, Mcph1, Mctp1, Mdm2, Mdp1, Me2, Meaf6, Med11, Med14,
Med15, Med18, Med19, Med20, Med23, Med4, Mef2d, Megf10, Megf8, Meltf, Men1, Mesd, Metap2, Mettl2, Mettl21a, Mettl22, Mettl25, Mettl25b, Mettl26, Mettl27, Mettl5, Mettl8, Mex3d, Mfsd8, Mgat4b,
Mgst3, Mical3, Micos13, Midn, Mien1, Mif4gd, Mindy1, Mios, Mipep, Mir130a, Mir142, Mir145a, Mir187, Mir1893, Mir1934, MIR1965, Mir2137, Mir3086, Mir449c, Mir484, Mir5121, Mir5122, Mir5132, Mir5133, Mir677,
Mir686, Mir688, Mir718, Mir759, Mis18bp1, Miso1, Mknk1, Mlf2, Mllt1, Mlst8, Mmaa, Mmadhc, Mmgt2, Mnd1, Mob3b, Mocs1, Mogs, Morn3, Mpc1, Mpc2, Mpdu1, Mpnd, Mpp7, Mrm1, Mrm2,
Mroh1, Mrpl11, Mrpl17, Mrpl23, Mrpl33, Mrpl34, Mrpl38, Mrpl39, Mrpl4, Mrpl57, Mrps12, Mrps14, Mrps16, Mrps18b, Mrps2, Mrps23, Mrps26, Mrps33, Mrps28, Ms4a19, Msantd1, Msh3, Msl3, Mtdh, Mterf1a,
Mterf1b, Mtf1, Mtfp1, Mthfd1l, Mthfd2, Mthfd2l, Mthfsd, Mtmr10, Mtmr4, Mtmr6, Mtnr1a, Mtres1, Mttp, Mtus1, Muc1, Mus81, Mvd, Mycl, Myd88, Myh11, Myl12a, Myl6, Mynn, Myo19, Myo1a,
Myo1h, Myo9b, Myrf, N4bp2, N4bp2l2, Naa16, Naa20, Naa60, Nabp1, Nabp2, Nae1, Napa, Naprt, Narf, Nars2, Nat8f1, Nat8f4, Nbeal1, Nbeal2, Nbn, Ncbp3, Nceh1, Nck1, Nck2, Nckap1,
Nckipsd, Ncoa1, Ndrg3, Ndufa12, Ndufa3, Ndufa6, Ndufab1, Ndufaf2, Ndufaf3, Ndufaf4, Ndufaf6, Ndufb10, Ndufb7, Ndufc1, Ndufs2, Ndufv1, Ndufv2, Necap1, Necap2, Nectin2, Nek3, Nek5, Nek8, Nelfa, Nemp1,
Nemp2, Nenf, Nes, Neu1, Nfe2, Nrf1, Nfkb2, Nfkbia, Nfkbil1, Nfs1, Ngdn, Ngrn, Nhej1, Nhlrc2, Nhlrc3, Nifk, Nip7, Nipal1, Nipal3, Nipsnap2, Nit2, Nkiras2, Nkpd1, Nktr, Nle1,
Nlrx1, Nme1, Nme6, Nob1, Noc3l, Noc4l, Nol11, Myc, Nol7, Nol9, Nomo1, Nop10, Nop14, Noxo1, Npc1, Npdc1, Npepl1, Npff, Nqo2, Nr1d2, Nr1h3, Nr2c1, Nr6a1, Nrxn2, Nsfl1c,
Nsmce4a, Nsun6, Nt5c, Nt5c1a, Nt5m, Ntrk1, Nub1, Nudt1, Nudt17, Nudt5, Nudt8, Nup210, Nupr2, Nus1, Nxn, Nxpe3, Nxph3, Oat, Oaz1, Oaz1-ps, Ocel1, Ogfod2, Ogfr, Olfml3, Oma1,
Opa3, Or10p21, Or10p22, Or2c1, Or55b10, ORF61, Osbpl7, Otos, Otud3, Ovca2, Oxa1l, Oxct1, Oxnad1, Oxsr1, P2rx1, P4ha1, P4htm, Pa2g4, Pabir1, Pabpc1, Pabpc4, Pafah1b3, Pafah2, Pagr1a, Paip1,
Paip2, Palm, Pals2, Parl, Parm1, Parp16, Parp3, Paxbp1, Pcbd2, Pcbp2, Pccb, Pcdha6, Pcdhb15, Pcdhb16, Pcdhb17, Pcdhb18, Pcdhb21, Pcdhb22, Pcdhb3, Pcdhb4, Pcdhb6, Pcdhga1, Pcdhga3, Pcdhgb1, Pcdhgb6,
Pcdhgb7, Pcdhgb8, Pced1a, Pcgf1, Pcid2, Pcnt, Pcp4, Pcsk7, Pcyox1l, Pcyt1a, Pdcd2l, Pdlim5, Pdlim7, Pdrg1, Pds5a, Pds5b, Pdxdc1, Pdzd9, Peak1, Pear1, Peg12, Pepf, Per2, Pex11b, Pex7,
Pfkl, Pfn1, Pgam5, Pgap2, Pgap6, Pgbd1, Pgghg, Pgk1, Phf23, Phkg1, Phlda1, Phlpp1, Phlpp2, Phospho2, Phrf1, Phyh, Phykpl, Pi4k2a, Pias1, Pidd1, Piezo1, Pigc, Pign, Pigo, Pigw,
Pigyl, Pih1d1, Pink1, Pinx1, Pip5k1b, Pip5k1c, Pip5kl1, Pir, Pisd-ps1, Pisd-ps3, Pkig, Pklr, Pkn3, Plagl2, Plcb3, Pld2, Plec, Plekha2, Plekha4, Plekha8, Plekhg2, Plekhg5, Plpp5, Plpp6, Plxna1,
Plxnc1, Plxnd1, Pmm1, Pmpcb, Pnisr, Pnma1, Pnp, Pnp2, Poc1a, Pofut1, Pofut2, Pola2, Pold1, Polm, Polr1f, Polr2c, Polr2h, Polr2j, Polr3a, Polr3e, Polr3gl, Polrmt, Pomk, Pop5, Pop7,
Pot1b, Pou2f1, Pou5f2, Ppa2, Ppard, Ppdpf, Ppfia3, Ppfia4, Ppid, Ppif, Ppip5k2, Ppm1f, Ppm1g, Ppme1, Ppp1ca, Ppp1r12b, Ppp1r14a, Ppp1r15a, Ppp1r7, Ppp1r8, Ppp1r9b, Ppp2cb, Ppp2r2a, Ppp2r2d, Ppp2r5b,
Ppp4r2, Ppp4r3b, Ppp5c, Ppp6r2, Pprc1, Ppt1, Ppt2, Pradc1, Prcp, Prdm1, Prdx1, Prelid1, Prep, Prkaa1, Prkab1, Prkag1, Prkag2os1, Prkag3, Prkn, Prmt1, Prmt2, Prmt2ip, Prmt3, Prodh2, Prpf18,
Prpf40b, Prr13, Prrc2c, Prss32, Prss38, Prss41, Prss48, Prss50, Prss57, Prune1, Prxl2c, Psg16, Psip1, Psma1, Psmb5, Psmc3ip, Psmc4, Psmc6, Psmd1, Psmd11, Psmd2, Psmd3, Psmd6, Psmd8, Psmg2,
Pstk, Ptges2, Ptges3l, Ptgr2, Pth2, Ptma, Ptp4a2, Ptpn18, Ptpn2, Ptpn20, Ptpn7, Ptpn9, Ptpre, Ptpru, Ptprv, Pts, Pusl1, Pwwp3a, Pxn, Qser1, Qtrt2, R3hcc1, R3hcc1l, RAB1, Rab10os,
Rab12, Rab13, Rab24, Rab27a, Rab2b, Rab32, Rab33b, Rab3ip, Rab43, Rab4b, Rab5a, Rab5if, Rabac1, Rabggta, Rabif, Rack1, Rad17, Rad23b, Rad51d, Rad54l2, Radil, Rae1, Rai1, Ralgapa1, Ralgapb,
Ramac, Ramp1, Ranbp9, Rapgef1, Rapgef3, Rars1, Rasal1, Rasd1, Rasl11a, Rasl2-9, Rb1cc1, Rbis, Rbl1, Rbm15b, Rbm17, Rbm22, Rbm43, Rbm45, Rbm46os, Rbm48, Rbpjl, Rcc1, Rcc2, Rcor1, Rcor3,
Rdh10, Rdh11, Rdh14, Rec8, Relch, Rell1, Relt, Renbp, Reps1, Retreg2, Rev1, Rex1bd, Rexo1, Rfc2, Rfc3, Rfc4, Rfc5, Rffl, Rfx2, Rgl2, Rgs9, Rhebl1, Rhoc, Rhof, Rhot1,
Rhot2, Rhpn2, Rilp, Rin1, Rint1, Ripk1, Ripor1, Ripor3, Rmc1, Rmdn1, Rmnd5a, Rmnd5b, Rn4.5s, Rnasel, Rnd2, Rnf103, Rnf135, Rnf139, Rnf14, Rnf141, Rnf149, Rnf181, Rnf214, Rnf215, Rnf216,
Rnf34, Rnf43, Rnf8, Rnft1, Rnpepl1, Rnu11, Ro60, Romo1, Rpgr, Rpgrip1l, Rpia, Rpl10a, Rpl11, Rpl13a, Rpl18a, Rpl22, Rpl23a, Rpl26, Rpl27, Rpl32, Rpl34, Rpl34-ps1, Rpl36, Rpl36a, Rpl37,
Rpl38, Rpl5, Rpl7l1, Rplp0, Rplp1, Rpp14, Rpp21, Rpp25l, Rpp30, Rps11, Rps14, Rps15, Rps16, Rps17, Rps19, Rps20, Rps26, Rps27a, Rps29, Rps3a1, Rps5, Rps6ka5, Rps9, Rpusd2, Rraga,
Rras, Rrm2, Rrp1, Rrp9, Rrs1, Rsad1, Rsbn1, Rsf1, Rsph6a, Rtca, Rtl9, Rtn2, Rtn4, Rubcnl, Rufy2, Rufy4, Rundc1, Ruvbl2, Rwdd3, Rxfp3, S100a1, S100a13, S100a6, Saal1, Sack1d,
Sack1e, Samd10, Samd4b, Samd9l, Samm50, Sars2, Sat1, Sbf1, Sbk2, Scaf11, Scaf8, Scai, Scand1, Scap, Scaper, Scara5, Scarb2, Scarna2, Scgb1c1, Scn3a, Scnm1, Scnn1g, Sco2, Scpep1, Scrn2,
Sdad1, Sdf2l1, Sdf4, Sdhaf3, Sec24b, Sec61a2, Secisbp2, Sema4b, Sema4g, Septin2, Serinc3, Serpinb6a, Serpinb6b, Serpinb9, Sertad1, Sesn3, Setd2, Setd7, Setmar, Sf3a3, Sf3b2, Sfn, Sfr1, Sfxn2, Sfxn3,
Sgf29, Sgsm2, Sh2b1, Sh3bp5, Sh3gl1, Sh3glb1, Sh3glb2, Sh3kbp1, Shcbp1, Shprh, Sik1, Sik2, Sik3, Sipa1l1, Sirt7, Skic8, Slain2, Slc12a9, Slc1a4, Slc22a23, Slc25a1, Slc25a10, Gda, Slc25a22, Slc25a28,
Slc25a35, Slc25a37, Slc25a38, Slc25a45, Slc26a6, Slc29a3, Slc2a1, Slc30a5, Slc33a2, Slc35b1, Slc35b2, Slc35e4, Slc36a1, Slc37a2, Slc39a13, Slc39a8, Slc39a9, Slc46a3, Slc48a1, Slc4a2, Slc52a2, Slc52a3, Slc5a6, Slc60a2-ps2, Slc61a1,
Slc75a1, Slc7a7, Slc9a1, Slc9a4, Slco2b1, Slitrk5, Slx1b, Smap2, Smarcc2, Smarcd1, Smc3, Smim1, Smim12, Smim13, Smim14, Smim45, Smim8, Smndc1, Smyd3, Snai1, Snap47, Snapc5, Snapin, Snhg11, Snhg15,
Snhg16, Snhg17, Snhg26, Snhg5, Snhg7, Snhg8, Snora16a, Snora17, Snora24, Snora44, Snora61, Snora75, Snord110, Snord15b, Snord32a, Snord33, Snord35b, Snord37, Snord42b, Snord49a, Snord49b, Snord52, Snord82, Snord83b, Snord99,
Snrnp25, Snrpd1, Snrpe, Snx11, Snx16, Snx17, Snx19, Snx21, Snx33, Socs1, Socs3, Socs4, Sox15, Spag1, Spag7, Spart, Spata33, Spata6l, Spc24, Spice1, Spin1, Spns1, Spns2, Spr, Spsb2,
Sptb, Spty2d1, Sqstm1, Srd5a3, Srf, Srp19, Srp9, Srsf5, Srxn1, Ssna1, Ssr4, St3gal1, St6gal1, St6galnac3, St6galnac4, St7, Stag1, Stag2, Stat1, Steap1, Stim1, Stimate, Stip1, Stk24, Stk4,
Stk40, Stmp1, Stom, Stoml1, Stoml2, Stt3b, Stum, Stxbp1, STXBP3A, Suds3, Sufu, Sumo3, Supt3, Susd6, Swap70, Swsap1, Syce2, Sycp2, Syngr1, Sys1, Syt8, T2, Tab1, Taco1, Tada2b,
Taf10, Taf15, Taf1c, Taf9, Tafa2, Tagln2, Tamm41, Tango6, Tap2, Tapbp, Tars3, Tbc1d21, Tbc1d25, Tbc1d9b, Tcaf2, Tcam1, Tceanc, Tcerg1, Tcf25, Tchp, Tctn3, Tdrd12, Tedc1, Tekt5, Tent5b,
Tert, Tesk1, Tex19.1, Tex19.2, Tex261, Tex48, Tfap4, Tfdp2, Tfeb, Tgfa, Tgfb1, Tgfb1i1, Tgfb3, Tgm2, Thap11, Thap12, Thbs1, Thoc1, Thra, Thrb, Thtpa, Thumpd1, Thumpd2, Tigd2, Timcc,
Timeless, Timm21, Timm22, Timmdc1, Tinf2, Tiparp, Tirap, Tlcd1, Tle3, Tlr6, Tm7sf2, Tmbim1, Tmed2, Tmed3, Tmed4, Tmed5, Tmem101, Tmem106c, Tmem109, Tmem11, Tmem126a, Tmem131l, Tmem134, Tmem138, Tmem141,
Tmem147, Tmem14a, Tmem150a, Tmem167b, Tmem170, Tmem191, Tmem201, Tmem208, Tmem216, Tmem220, Tmem232, Tmem242, Tmem258, Tmem260, Tmem267, Tmem270, Tmem278, Tmem44, Tmem59, Tmem62, Tmem65, Tmem67, Tmem82, Tmem87b, Tmem92,
Tmem94, Tmod4, Tmppe, Tmprss9, Tmtc2, Tmx2, Tnfaip3, Tnfaip8l2, Tnk2os, Tnr, Tob1, Tomm22, Tomm40l, Tomm5, Tonsl, Top1mt, Top3b, Tor1aip1, Tor1b, Tor2a, Tox4, Tpcn2, Tpd52l1, Tpd52l2, Tpgs1,
Tpgs2, Tph2, Tpr, Tpra1, Tprg1l, Tprkb, Tpst2, Tpt1, Traf4, Traf5, Traf6, Tram1, Trappc2l, Trappc3, Trappc3l, Trappc5, Trappc6b, Trav3-3, Trex1, Trib3, Trim14, Trim23, Trim34a, Trim35, Trim46,
Trim50, Trim69, Trim7, Trip10, Trip13, Trip4, Trmt10a, Trmu, Trpc4ap, Trpm5, Trrap, Tsc22d2, Tsc22d3, Tsen54, Tsfm, Tsg101, Tsga10, Tshr, Tspan1, Tspoap1, Tssk6, Tstd3, Ttc14, Ttc19, Ttc33,
Ttc5, Ttc7b, Ttll13, Ttll4, Ttll6, Ttpal, Ttyh1, Tuba1a, Tuba4a, Tubb2a, Tubgcp4, Tufm, Twf1, Twsg1, Txn2, Txndc9, Txnip, Txnrd2, Tyw3, U2surp, Uap1, Ubald1, Ube2c, Ube2e3, Ube2f,
Ube2i, Ube2l6, Ube2r2, Ube2t, Ube2z, Ube3a, Ube3d, Ubl3, Ubqln4, Ubr2, Ubr7, Ubxn6, Uchl3, Uchl5, Uckl1, Ufl1, Ufsp2, Uimc1, Ulk2, Ulk3, Unc13d, Unc45a, Upf3a, Upk2, Uqcc2,
Uqcc5, Uqcc6, Uqcr10, Uqcrc1, Uqcrc2, Uqcrh, Uqcrq, Usb1, Usf2, Ush1g, Usp2, Usp20, Usp27x, Usp42, Usp47, Usp9x, Utp18, Utp25, Utp3, Utp6, Uvssa, Uxt, Vamp4, Vamp5, Vat1,
Vcf2, Vegfa, Vezt, Vipas39, Vkorc1, Vma22, Vmn2r29, Vps11, Vps16, Vps18, Vps35l, Vps36, Vps37d, Vps4a, Vrk2, Vta1, Vti1a, Vti1b, Vwa8, Wars2, Wbp2, Wdfy2, Wdhd1, Wdr18, Wdr37,
Wdr38, Wdr41, Wdr5, Wdr70, Wdr81, Wdr89, Wdr91, Wdsub1, Wfdc10, Whamm, Wif1, Wipf2, Wipi1, Wnt7a, Wrap53, Wrnip1, Wwox, Xkr6, Xpo1, Xpo4, Xpo6, Xrcc5, Xrcc6, Xtbd1, Xylb,
Yae1d1, Yars2, Ybey, Ydjc, Yif1a, Yipf1, Yipf6, Ykt6, Ylpm1, Yme1l1, Ypel5, Yrdc, Ythdc2, Ythdf2, Ywhag, Ywhah, Zbtb14, Zbtb33, Zbtb34, Zbtb39, Zbtb41, Zbtb45, Zbtb46, Zc3h10, Zc3h14,
Zc3h15, Zc3h3, Zc3h7a, Zc3hav1, Zcchc4, Zcwpw1, Zdhhc18, Zdhhc6, Zdhhc7, Zeb2, Zfat, Zfc3h1, Zfp113, Zfp12, Zfp184, Zfp202, Zfp212, Zfp219, Zfp248, Pex1, Zfp28, Zfp280b, Zfp282, Zfp319, Zfp341,
Zfp345, Zfp346, Zfp382, Zfp385a, Zfp398, Zfp41, Zfp451, Zfp457, Zfp51, Zfp526, Zfp54, Zfp560, Zfp568, Zfp592, Zfp593, Zfp595, Zfp598, Zfp60, Zfp61, Zfp619, Zfp637, Zfp638, Zfp639, Zfp64, Zfp68,
Zfp688, Zfp696, Zfp703, Zfp729a, Zfp738, Zfp746, Zfp747, Zfp759, Zfp764, Zfp771, Zfp773, Zfp777, Zfp780b, Zfp786, Zfp788, Zfp809, Zfp868, Zfp882, Zfp90, Zfp948, Zfp949, Zfp954, Zfp97, Zfp983, Zfr,
Zfta, Zfyve26, Zhx1, Zmym2, Zmynd11, Zng1, Znrf1, Znrf2, Zpbp, Zpr1, Zscan29, Zswim7, Zswim8, Zyx, Zzz3
